Pathway: Alfentanil Action Pathway
Species: Mus musculus
Database: PathWhiz, Enrichment Map gene sets
Identifier: PW000419
Note: members projected from human orthologs

Genes (25):
- Cacnb1 (calcium channel, voltage-dependent, beta 1 subunit)
- Oprm1 (opioid receptor, mu 1)
- Chrnb2 (cholinergic receptor nicotinic beta 2 subunit)
- Atp1a3 (ATPase, Na+/K+ transporting, alpha 3 polypeptide)
- Atp1b2 (ATPase, Na+/K+ transporting, beta 2 polypeptide)
- Htr1a (5-hydroxytryptamine (serotonin) receptor 1A)
- Kcnd2 (potassium voltage-gated channel, Shal-related family, member 2)
- Pcsk2 (proprotein convertase subtilisin/kexin type 2)
- Atp1b3 (ATPase, Na+/K+ transporting, beta 3 polypeptide)
- Atp1a1 (ATPase, Na+/K+ transporting, alpha 1 polypeptide)
- Grin2a (glutamate receptor, ionotropic, NMDA2A (epsilon 1))
- Chrna4 (cholinergic receptor, nicotinic, alpha polypeptide 4)
- Slc6a3 (solute carrier family 6 (neurotransmitter transporter, dopamine), member 3)
- Atp1a2 (ATPase, Na+/K+ transporting, alpha 2 polypeptide)
- Slc6a2 (solute carrier family 6 (neurotransmitter transporter, noradrenalin), member 2)
- Slc6a4 (solute carrier family 6 (neurotransmitter transporter, serotonin), member 4)
- Atp1b1 (ATPase, Na+/K+ transporting, beta 1 polypeptide)
- Grin1 (glutamate receptor, ionotropic, NMDA1 (zeta 1))
- Scn1b (sodium channel, voltage-gated, type I, beta)
- Drd1 (dopamine receptor D1)
- Cacna1a (calcium channel, voltage-dependent, P/Q type, alpha 1A subunit)
- Cacna2d2 (calcium channel, voltage-dependent, alpha 2/delta subunit 2)
- Pomc (pro-opiomelanocortin-alpha)
- Adra1a (adrenergic receptor, alpha 1a)
- Scn10a (sodium channel, voltage-gated, type X, alpha)
